Organism: Homo sapiens
Source: miEAA, miRTarBase mature

microRNAs (14):
hsa-miR-6751-3p, hsa-miR-324-5p, hsa-miR-922, hsa-miR-124-3p, hsa-miR-6811-3p, hsa-miR-26b-5p, hsa-miR-92a-3p, hsa-miR-4771, hsa-miR-6823-3p, hsa-miR-2114-3p, hsa-miR-4494, hsa-miR-5587-5p, hsa-miR-1199-5p, hsa-miR-492

microRNA set: TAX1BP3
